Relations of Homo sapiens SRRM2 in curated interaction databases, through Pathway Commons (part 1 of 2)

SRRM2 interacts with AAGAB (IntAct) [PMID 28877994]; AAK1 (IntAct) [PMID 28877994]; AAR2 (BioGRID) [PMID 28515276]; AASDHPPT (IntAct) [PMID 28877994]; AATF (BioGRID) [PMID 31363146]; ABCE1 (BioGRID) [PMID 25659154]; ABCF3 (BioGRID) [PMID 16159877]; ABLIM1 (IntAct) [PMID 28877994]; ACAA1 (IntAct) [PMID 28877994]; ACAT1 (IntAct) [PMID 28877994]; ACE2 (BioGRID) [PMID 36057605]; ACIN1 (BioGRID) [PMID 24981860, 26344197]; ACLY (IntAct) [PMID 28877994]; ACO2 (BioGRID) [PMID 16159877]; ACTA1 (IntAct) [PMID 26184334]; ACTC1 (IntAct/BioGRID) [PMID 28877994, 30890647]; ACTG1 (IntAct) [PMID 28877994]; ACTL8 (IntAct) [PMID 28877994]; ACTN1 (IntAct) [PMID 28877994]; ACTN4 (IntAct) [PMID 28877994]; ACTR1A (IntAct) [PMID 28877994]; ACTR2 (IntAct) [PMID 28877994]; ACTR3 (IntAct) [PMID 28877994]; ADA (IntAct) [PMID 28877994]; ADA2 (BioGRID) [PMID 16159877].
SRRM2 interacts with ADD1 (IntAct) [PMID 28877994]; ADD3 (IntAct) [PMID 28877994]; ADRM1 (IntAct) [PMID 28877994]; AGO2 (IntAct) [PMID 28877994]; AHCY (IntAct) [PMID 28877994]; AHNAK (IntAct) [PMID 28877994]; AHSA1 (IntAct) [PMID 28877994]; AIMP1 (IntAct) [PMID 28877994]; AIMP2 (IntAct) [PMID 28877994]; AIRE (BioGRID) [PMID 23443559]; AKAP17A (IntAct/BioGRID) [PMID 28514442, 33961781]; ALDOA (IntAct) [PMID 28877994]; ALPG (IntAct) [PMID 28877994]; ALPI (IntAct) [PMID 28877994]; ALYREF (BioGRID) [PMID 22939629]; ANLN (BioGRID) [PMID 31586073]; ANXA2 (IntAct) [PMID 28877994]; ANXA7 (IntAct) [PMID 28877994]; AP1B1 (IntAct) [PMID 28877994]; AP1G1 (IntAct) [PMID 28877994]; AP1M1 (IntAct) [PMID 28877994]; AP1M2 (IntAct) [PMID 28877994]; AP2A1 (IntAct) [PMID 28877994]; AP2A2 (IntAct) [PMID 28877994]; AP2B1 (IntAct) [PMID 28877994].
SRRM2 interacts with AP2M1 (IntAct) [PMID 28877994]; API5 (BioGRID) [PMID 27684187]; APOBEC3F (IntAct) [PMID 28877994]; APOE (IntAct) [PMID 28877994]; APP (BioGRID) [PMID 21832049]; AQR (IntAct) [PMID 28502770]; ARFGAP1 (IntAct) [PMID 28877994]; ARMC7 (IntAct) [PMID 33509932]; ARPC1A (IntAct) [PMID 28877994]; ARPC1B (IntAct) [PMID 28877994]; ARPC2 (IntAct) [PMID 28877994]; ARRB1 (IntAct/BioGRID) [PMID 17620599]; ARRB2 (IntAct/BioGRID) [PMID 17620599]; ASH2L (IntAct) [PMID 28877994]; ATG5 (BioGRID) [PMID 33024031]; ATOH1 (BioGRID) [PMID 27542412]; ATP1A1 (IntAct/BioGRID) [PMID 28877994, 35681168]; ATP1B3 (IntAct) [PMID 28877994]; ATP6AP1 (IntAct) [PMID 28877994]; ATP6V0A1 (IntAct) [PMID 28877994]; ATP6V0D1 (IntAct) [PMID 28877994]; ATP6V1A (IntAct) [PMID 28877994]; ATP6V1C1 (IntAct) [PMID 28877994]; ATXN2 (IntAct) [PMID 26184334]; ATXN2L (IntAct) [PMID 26184334, 28877994].
SRRM2 interacts with AURKA (IntAct) [PMID 28877994]; AURKB (IntAct/BioGRID) [PMID 32707033]; BAG2 (BioGRID) [PMID 16159877]; BAG5 (IntAct) [PMID 28877994]; BAK1 (IntAct/BioGRID) [PMID 17353931]; BAP1 (BioGRID) [PMID 35446349]; BARD1 (BioGRID) [PMID 22990118]; BASP1 (IntAct) [PMID 28877994]; BAZ1B (BioGRID) [PMID 22939629]; BCAS2 (IntAct/BioGRID) [PMID 16159877, 28502770]; BCLAF1 (HPRD) [PMID 16055720]; BIN1 (IntAct) [PMID 28877994]; BIRC3 (BioGRID) [PMID 30948266]; BMI1 (IntAct) [PMID 34316702]; BMP2K (IntAct) [PMID 28877994]; BMP4 (BioGRID) [PMID 27684187]; BOD1L1 (IntAct) [PMID 28877994]; BRD3 (BioGRID) [PMID 31753913]; BRD7 (BioGRID) [PMID 30940648]; BRD9 (BioGRID) [PMID 30554943]; BST2 (IntAct) [PMID 28877994]; BTF3 (BioGRID) [PMID 33644029]; BUB3 (IntAct) [PMID 28877994]; BUD13 (IntAct) [PMID 33509932]; BUD31 (IntAct) [PMID 28502770].
SRRM2 interacts with BZW1 (IntAct) [PMID 28877994]; C10orf88 (IntAct) [PMID 28877994]; C1QBP (IntAct) [PMID 28877994]; C1orf198 (IntAct) [PMID 28877994]; C1orf35 (IntAct/BioGRID) [PMID 28877994, 33961781]; CADM1 (IntAct) [PMID 28877994]; CALCOCO1 (IntAct) [PMID 28877994]; CALCOCO2 (IntAct/BioGRID) [PMID 28877994, 33545068]; CALD1 (IntAct) [PMID 28877994]; CALR (IntAct) [PMID 28877994]; CALR3 (BioGRID) [PMID 16159877]; CAMKV (IntAct/BioGRID) [PMID 28514442, 32707033, 33961781]; CAND1 (IntAct/BioGRID) [PMID 21145461]; CAPRIN1 (IntAct) [PMID 28877994]; CAPZA1 (IntAct) [PMID 28877994]; CAPZA2 (IntAct) [PMID 28877994]; CASC3 (IntAct) [PMID 28502770]; CASK (IntAct) [PMID 28877994]; CBX3 (BioGRID) [PMID 34079125]; CCAR2 (IntAct) [PMID 28877994]; CCNF (BioGRID) [PMID 36114006]; CCNY (IntAct) [PMID 28877994]; CCP110 (IntAct) [PMID 35709258]; CCT3 (IntAct) [PMID 28877994]; CCT5 (IntAct/BioGRID) [PMID 16159877, 28877994].
SRRM2 interacts with CCT6A (IntAct) [PMID 28877994]; CCT8 (IntAct) [PMID 28877994]; CD2AP (IntAct) [PMID 28877994]; CD2BP2 (BioGRID) [PMID 28561026]; CD55 (IntAct) [PMID 28877994]; CDC40 (IntAct) [PMID 28502770]; CDC5L (IntAct/BioGRID) [PMID 16159877, 22939629, 28502770, 33509932]; CDC73 (BioGRID) [PMID 26344197]; CDCA3 (IntAct) [PMID 28877994]; CDH1 (IntAct) [PMID 28877994]; CDK12 (BioGRID) [PMID 16159877]; CDK2 (BioGRID) [PMID 25852190]; CDK2AP1 (BioGRID) [PMID 16159877]; CDK9 (BioGRID) [PMID 26209609]; CEBPA (IntAct) [PMID 28877994]; CEP135 (IntAct) [PMID 35709258]; CEP170 (IntAct) [PMID 35709258]; CEP192 (IntAct) [PMID 35709258]; CFAP20 (BioGRID) [PMID 24981860]; CFL1 (IntAct) [PMID 28877994]; CFTR (IntAct) [PMID 29924966, 36012204]; CGN (IntAct) [PMID 28877994]; CHCHD1 (BioGRID) [PMID 32877691]; CHD4 (BioGRID) [PMID 28977666]; CHMP4B (IntAct/BioGRID) [PMID 28877994, 31586073].
SRRM2 interacts with CHORDC1 (IntAct) [PMID 28877994]; CIAO1 (IntAct/BioGRID) [PMID 28877994, 37689310]; CIAPIN1 (IntAct) [PMID 28877994]; CIT (BioGRID) [PMID 31586073]; CKAP4 (IntAct) [PMID 28877994]; CKB (IntAct) [PMID 28877994]; CLDND1 (IntAct) [PMID 28877994]; CLINT1 (IntAct) [PMID 28877994]; CLK1 (BioGRID) [PMID 26167880]; CLK2 (IntAct/BioGRID) [PMID 32707033, 33961781]; CLK3 (IntAct/BioGRID) [PMID 23602568, 28514442, 32707033, 33961781]; CLK4 (IntAct/BioGRID) [PMID 23602568]; CLNS1A (IntAct) [PMID 28877994]; CLTA (IntAct) [PMID 28877994]; CLTB (IntAct) [PMID 28877994]; CLTC (IntAct) [PMID 28877994]; CLU (IntAct) [PMID 28877994]; CMAS (IntAct) [PMID 28877994]; CMTR1 (BioGRID) [PMID 30320910]; CNN2 (IntAct) [PMID 28877994]; CNN3 (IntAct) [PMID 28877994]; CNP (IntAct) [PMID 28877994]; CNTN4 (IntAct) [PMID 28877994]; COBL (IntAct) [PMID 28877994]; COBLL1 (IntAct) [PMID 28877994].
SRRM2 interacts with COP1 (BioGRID) [PMID 37689310]; COPG1 (IntAct) [PMID 28877994]; COPS3 (IntAct) [PMID 28877994]; COPS4 (IntAct) [PMID 28877994]; COPS5 (IntAct/BioGRID) [PMID 21145461]; CORO1B (IntAct) [PMID 28877994]; CORO1C (IntAct) [PMID 28877994]; CPNE1 (IntAct) [PMID 28877994]; CPSF3 (IntAct) [PMID 28877994]; CPSF6 (BioGRID) [PMID 35271311]; CRACD (IntAct) [PMID 28877994]; CRIPT (IntAct) [PMID 33509932]; CRKL (IntAct) [PMID 28877994]; CRNKL1 (IntAct) [PMID 28502770, 33509932]; CSNK1A1 (IntAct) [PMID 28877994]; CSNK1D (IntAct) [PMID 28877994]; CSNK1G2 (IntAct/BioGRID) [PMID 32707033]; CSNK1G3 (IntAct) [PMID 28877994]; CSNK2A1 (IntAct/BioGRID) [PMID 22113938, 25852190, 28877994, 32707033]; CSNK2A2 (IntAct/BioGRID) [PMID 32707033]; CTBP1 (BioGRID) [PMID 36688959]; CTNNA1 (IntAct) [PMID 28877994]; CTNNB1 (IntAct/BioGRID) [PMID 27684187, 28877994]; CTNND1 (IntAct) [PMID 28877994]; CTTN (IntAct) [PMID 28877994].
SRRM2 interacts with CUL3 (IntAct/BioGRID) [PMID 21145461]; CUL4B (BioGRID) [PMID 28225217]; CUL7 (BioGRID) [PMID 24711643]; CWC15 (IntAct) [PMID 28502770, 33509932]; CWC22 (IntAct) [PMID 28502770, 33509932]; CWC27 (IntAct) [PMID 33509932]; CXADR (IntAct) [PMID 28877994]; CXXC1 (IntAct) [PMID 28877994]; CYLD (BioGRID) [PMID 27591049]; DAB2 (IntAct) [PMID 28877994]; DAXX (BioGRID) [PMID 33961781]; DBN1 (IntAct) [PMID 28877994]; DBT (BioGRID) [PMID 16159877]; DCAF4 (BioGRID) [PMID 37689310]; DCAF7 (IntAct/BioGRID) [PMID 28877994, 37689310]; DCP1A (IntAct) [PMID 28877994]; DCP1B (IntAct) [PMID 26184334, 28877994]; DCUN1D3 (IntAct) [PMID 28877994]; DDRGK1 (BioGRID) [PMID 32807901]; DDX1 (IntAct/BioGRID) [PMID 16159877, 28877994]; DDX17 (IntAct) [PMID 28877994]; DDX20 (IntAct) [PMID 28877994]; DDX21 (IntAct/BioGRID) [PMID 16159877, 28877994, 35271311]; DDX23 (BioGRID) [PMID 34079125]; DDX39B (BioGRID) [PMID 27684187].
SRRM2 interacts with DDX3X (IntAct/BioGRID) [PMID 16159877, 28877994]; DDX41 (IntAct/BioGRID) [PMID 25920683, 28514442, 28877994]; DDX42 (IntAct) [PMID 28877994]; DDX5 (IntAct/BioGRID) [PMID 16159877, 22939629, 26184334, 28877994]; DDX50 (BioGRID) [PMID 16159877]; DDX6 (IntAct) [PMID 26184334, 28877994]; DEK (HPRD) [PMID 10908574]; DENND1A (IntAct) [PMID 28877994]; DENND2D (IntAct/BioGRID) [PMID 28514442]; DET1 (BioGRID) [PMID 37689310]; DHCR7 (IntAct) [PMID 28877994]; DHPS (IntAct/BioGRID) [PMID 16159877, 28877994]; DHX15 (IntAct/BioGRID) [PMID 22939629, 28877994]; DHX16 (IntAct/BioGRID) [PMID 16159877, 33509932]; DHX8 (IntAct/BioGRID) [PMID 28502770, 34079125]; DHX9 (BioGRID) [PMID 22939629]; DICER1 (IntAct) [PMID 28877994]; DIPK2A (IntAct) [PMID 29666759]; DLG1 (IntAct) [PMID 28877994]; DLST (IntAct) [PMID 28877994]; DNAJA1 (IntAct/BioGRID) [PMID 16159877, 28877994]; DNAJA2 (IntAct) [PMID 28877994]; DNAJA3 (IntAct) [PMID 28877994]; DNAJB1 (IntAct) [PMID 28877994]; DNAJB11 (IntAct) [PMID 28877994].
SRRM2 interacts with DNAJB12 (IntAct) [PMID 28877994]; DNAJB2 (IntAct) [PMID 28877994]; DNAJC1 (BioGRID) [PMID 33957083]; DNAJC17 (BioGRID) [PMID 33957083]; DNAJC25 (BioGRID) [PMID 33957083]; DNAJC28 (BioGRID) [PMID 33957083]; DNAJC8 (BioGRID) [PMID 16159877]; DNMBP (IntAct) [PMID 28877994]; DOT1L (BioGRID) [PMID 35850772]; DPP4 (IntAct) [PMID 28877994]; DRG1 (IntAct) [PMID 28877994]; DSG2 (IntAct) [PMID 28877994]; DSP (IntAct) [PMID 28877994]; DYNC1I2 (BioGRID) [PMID 16159877]; DYRK2 (IntAct/BioGRID) [PMID 32707033]; EAPP (BioGRID) [PMID 28561026]; ECT2 (BioGRID) [PMID 31586073]; EDA (IntAct/BioGRID) [PMID 26186194, 28514442]; EDC3 (IntAct) [PMID 26184334, 28877994]; EDC4 (IntAct) [PMID 26184334, 28877994]; EED (BioGRID) [PMID 24457600, 37689310]; EEF1A1 (IntAct/BioGRID) [PMID 16159877, 22939629, 28877994]; EEF1A2 (BioGRID) [PMID 16159877]; EEF1B2 (BioGRID) [PMID 16159877]; EEF1D (IntAct/BioGRID) [PMID 16159877, 28877994].
SRRM2 interacts with EEF1G (IntAct) [PMID 28877994]; EEF2 (IntAct) [PMID 28877994]; EFTUD2 (IntAct/BioGRID) [PMID 16159877, 28502770, 28515276, 33509932]; EGFR (BioGRID) [PMID 28065597]; EHD1 (IntAct) [PMID 28877994]; EIF2S1 (IntAct) [PMID 28877994]; EIF3A (IntAct) [PMID 28877994]; EIF3B (IntAct/BioGRID) [PMID 16159877, 28877994]; EIF3D (IntAct) [PMID 28877994]; EIF3F (BioGRID) [PMID 16159877]; EIF3G (IntAct) [PMID 28877994]; EIF3H (IntAct/BioGRID) [PMID 16159877, 28877994]; EIF3I (IntAct/BioGRID) [PMID 16159877, 28877994]; EIF3J (IntAct) [PMID 28877994]; EIF3M (IntAct) [PMID 28877994]; EIF4A1 (IntAct/BioGRID) [PMID 16159877, 28877994]; EIF4A3 (IntAct/BioGRID) [PMID 16159877, 22939629, 23084401, 28502770, 28877994]; EIF4B (IntAct) [PMID 28877994]; EIF4ENIF1 (IntAct) [PMID 26184334, 28877994]; ELAVL1 (IntAct/BioGRID) [PMID 16159877, 28877994]; ELAVL2 (IntAct/BioGRID) [PMID 28514442]; EMD (IntAct) [PMID 28877994]; EML4 (IntAct) [PMID 28877994]; EMP2 (IntAct) [PMID 28877994]; EN1 (IntAct/BioGRID) [PMID 35140242].
SRRM2 interacts with EP300 (BioGRID) [PMID 30110629, 33742100]; EPB41L1 (IntAct/BioGRID) [PMID 28877994, 33961781]; EPB41L2 (IntAct/BioGRID) [PMID 28514442, 28877994, 33961781]; EPB41L3 (IntAct/BioGRID) [PMID 24366813, 33961781]; EPB41L5 (IntAct) [PMID 28877994]; EPCAM (IntAct) [PMID 28877994]; EPN1 (IntAct) [PMID 28877994]; EPN3 (IntAct) [PMID 28877994]; EPPK1 (BioGRID) [PMID 16159877]; EPRS1 (IntAct) [PMID 28877994]; EPS15 (IntAct) [PMID 28877994]; EPS15L1 (IntAct) [PMID 28877994]; EPS8L2 (IntAct) [PMID 28877994]; EPSTI1 (IntAct) [PMID 28877994]; ERAL1 (IntAct) [PMID 28877994]; ERLIN1 (IntAct) [PMID 28877994]; ERLIN2 (IntAct) [PMID 28877994]; ERP44 (IntAct) [PMID 28877994]; ESR1 (IntAct/BioGRID) [PMID 21182205]; ESR2 (IntAct/BioGRID) [PMID 21182203, 25604459, 29509190]; ETV3 (IntAct/BioGRID) [PMID 35140242]; EXOSC7 (IntAct) [PMID 28877994]; EXOSC8 (IntAct) [PMID 28877994]; EZR (IntAct) [PMID 28877994]; FAM221A (IntAct) [PMID 28877994].
SRRM2 interacts with FAM9A (IntAct/BioGRID) [PMID 26186194, 28514442]; FANCD2 (BioGRID) [PMID 31180492]; FARP1 (IntAct) [PMID 28877994]; FASN (IntAct) [PMID 28877994]; FBL (BioGRID) [PMID 22939629]; FBXO22 (IntAct) [PMID 28877994]; FCHO2 (IntAct) [PMID 28877994]; FDFT1 (IntAct) [PMID 28877994]; FGF11 (BioGRID) [PMID 28027390]; FH (IntAct) [PMID 28877994]; FIP1L1 (BioGRID) [PMID 16159877]; FLII (IntAct) [PMID 28877994]; FLNA (IntAct/BioGRID) [PMID 22939629, 28877994]; FLOT1 (IntAct) [PMID 28877994]; FLOT2 (IntAct) [PMID 28877994]; FMNL2 (IntAct) [PMID 28877994]; FMR1 (IntAct) [PMID 28877994]; FN3K (IntAct) [PMID 28877994]; FOLR1 (IntAct/BioGRID) [PMID 28877994, 34185411]; FUS (IntAct) [PMID 28877994]; FXR1 (IntAct) [PMID 28877994]; FZR1 (BioGRID) [PMID 33306668]; G3BP1 (IntAct) [PMID 28877994]; G3BP2 (IntAct) [PMID 28877994]; GABARAP (IntAct) [PMID 20562859].
SRRM2 interacts with GAK (IntAct) [PMID 28877994]; GANAB (IntAct) [PMID 28877994]; GAPDH (IntAct) [PMID 28877994]; GATA4 (IntAct/BioGRID) [PMID 35140242, 35182466]; GDI2 (IntAct) [PMID 28877994]; GEMIN2 (IntAct) [PMID 28877994]; GEMIN4 (IntAct) [PMID 28877994]; GEMIN5 (IntAct) [PMID 28877994]; GEMIN8 (IntAct) [PMID 28877994]; GGH (IntAct) [PMID 28877994]; GIPC1 (IntAct) [PMID 28877994]; GJA1 (IntAct) [PMID 28877994]; GLDC (IntAct) [PMID 28877994]; GLG1 (IntAct) [PMID 28877994]; GLRX3 (IntAct) [PMID 28877994]; GNA11 (IntAct) [PMID 28877994]; GNA13 (IntAct) [PMID 28877994]; GNAI2 (IntAct) [PMID 28877994]; GNAI3 (IntAct) [PMID 28877994]; GNAQ (IntAct) [PMID 28877994]; GNAS (IntAct) [PMID 28877994]; GNB1 (IntAct) [PMID 28877994]; GNB2 (IntAct) [PMID 28877994]; GNPDA1 (IntAct) [PMID 28877994]; GPC1 (IntAct) [PMID 28877994].
SRRM2 interacts with GPC3 (IntAct) [PMID 28877994]; GPKOW (IntAct) [PMID 33509932]; GPRC5A (IntAct) [PMID 28877994]; GPRC5C (IntAct) [PMID 28877994]; GRK5 (BioGRID) [PMID 22952844]; GSK3A (BioGRID) [PMID 27684187]; GSN (IntAct) [PMID 28877994]; GSPT2 (BioGRID) [PMID 33961781]; GTF2I (IntAct/BioGRID) [PMID 16159877, 28877994]; GTF3C6 (BioGRID) [PMID 16159877]; GULP1 (IntAct) [PMID 28877994]; H1-2 (IntAct) [PMID 28877994]; H1-5 (IntAct) [PMID 28877994]; H2BC21 (BioGRID) [PMID 35271311]; H3C1 (BioGRID) [PMID 26527279]; H3C10 (BioGRID) [PMID 26527279]; H3C11 (BioGRID) [PMID 26527279]; H3C12 (BioGRID) [PMID 26527279]; H3C2 (BioGRID) [PMID 26527279]; H3C3 (BioGRID) [PMID 26527279]; H3C4 (BioGRID) [PMID 26527279]; H3C6 (BioGRID) [PMID 26527279]; H3C7 (BioGRID) [PMID 26527279]; H3C8 (BioGRID) [PMID 26527279]; H4C1 (BioGRID) [PMID 30804502].
SRRM2 interacts with H4C11 (BioGRID) [PMID 30804502]; H4C12 (BioGRID) [PMID 30804502]; H4C13 (BioGRID) [PMID 30804502]; H4C14 (BioGRID) [PMID 30804502]; H4C15 (BioGRID) [PMID 30804502]; H4C16 (BioGRID) [PMID 30804502]; H4C2 (BioGRID) [PMID 30804502]; H4C3 (BioGRID) [PMID 30804502]; H4C4 (BioGRID) [PMID 30804502]; H4C5 (BioGRID) [PMID 30804502]; H4C6 (BioGRID) [PMID 30804502]; H4C8 (BioGRID) [PMID 30804502]; H4C9 (BioGRID) [PMID 30804502]; HADHA (IntAct) [PMID 28877994]; HADHB (IntAct) [PMID 28877994]; HAPSTR1 (BioGRID) [PMID 35776542]; HCFC1 (IntAct) [PMID 28877994]; HDAC11 (IntAct/BioGRID) [PMID 23752268]; HDAC2 (IntAct/BioGRID) [PMID 23752268]; HDAC6 (IntAct/BioGRID) [PMID 23752268]; HDLBP (IntAct) [PMID 28877994]; HELZ (IntAct) [PMID 28877994]; HIF1AN (IntAct) [PMID 29426014]; HINFP (BioGRID) [PMID 17577209]; HIP1 (IntAct) [PMID 28877994].
SRRM2 interacts with HLA-A (IntAct) [PMID 28877994]; HMGB1 (IntAct/BioGRID) [PMID 29721183]; HNRNPA0 (IntAct) [PMID 28877994]; HNRNPA1 (IntAct/BioGRID) [PMID 16159877, 22939629, 28877994]; HNRNPA2B1 (IntAct/BioGRID) [PMID 16159877, 28877994]; HNRNPA3 (IntAct/BioGRID) [PMID 22939629, 28877994]; HNRNPAB (IntAct) [PMID 28877994]; HNRNPC (IntAct/BioGRID) [PMID 16159877, 28877994]; HNRNPD (IntAct) [PMID 28877994]; HNRNPDL (IntAct) [PMID 28877994]; HNRNPF (IntAct/BioGRID) [PMID 16159877, 28877994]; HNRNPH1 (IntAct/BioGRID) [PMID 16159877, 22939629, 26184334]; HNRNPH2 (IntAct) [PMID 26184334]; HNRNPH3 (IntAct/BioGRID) [PMID 16159877, 28877994]; HNRNPK (IntAct/BioGRID) [PMID 22939629, 28877994]; HNRNPL (IntAct/BioGRID) [PMID 16159877, 28877994]; HNRNPM (IntAct/BioGRID) [PMID 16159877, 22939629, 28877994]; HNRNPU (BioGRID) [PMID 22939629]; HNRNPUL2 (BioGRID) [PMID 33961781]; HSD17B4 (IntAct) [PMID 28877994]; HSDL2 (IntAct) [PMID 28877994]; HSP90AA1 (IntAct) [PMID 28877994]; HSP90AB1 (IntAct) [PMID 28877994]; HSP90B1 (IntAct) [PMID 28877994]; HSPA1A (IntAct/BioGRID) [PMID 16159877, 22939629, 28877994].
SRRM2 interacts with HSPA1B (IntAct/BioGRID) [PMID 16159877, 22939629, 28877994]; HSPA5 (IntAct/BioGRID) [PMID 22939629, 28877994]; HSPA7 (BioGRID) [PMID 16159877, 22939629]; HSPA8 (IntAct/BioGRID) [PMID 27684187, 28877994]; HSPA9 (IntAct) [PMID 28877994]; HSPB1 (BioGRID) [PMID 16159877]; HSPBP1 (IntAct) [PMID 28877994]; HSPD1 (IntAct/BioGRID) [PMID 16159877, 28877994]; HSPH1 (IntAct) [PMID 28877994]; HYCC1 (IntAct) [PMID 28877994]; IARS1 (IntAct) [PMID 28877994]; IDH1 (IntAct) [PMID 28877994]; IFI16 (IntAct/BioGRID) [PMID 25665578, 31665637]; IGF2BP1 (IntAct) [PMID 28877994]; IGF2BP2 (IntAct) [PMID 28877994]; IGF2BP3 (IntAct) [PMID 28877994]; ILF2 (IntAct/BioGRID) [PMID 22939629, 28877994]; ILF3 (BioGRID) [PMID 22939629]; ILK (IntAct/BioGRID) [PMID 25852190]; INPP5A (IntAct) [PMID 28877994]; IQGAP1 (IntAct/BioGRID) [PMID 27684187, 28877994]; ITK (IntAct/BioGRID) [PMID 32707033]; ITM2B (IntAct) [PMID 28877994]; IWS1 (BioGRID) [PMID 35831314]; JAK3 (BioGRID) [PMID 25852190].
SRRM2 interacts with JUP (IntAct) [PMID 28877994]; KCTD3 (IntAct) [PMID 28877994]; KHDRBS1 (IntAct) [PMID 28877994]; KHSRP (IntAct) [PMID 28877994]; KIF14 (BioGRID) [PMID 31586073]; KIF20A (BioGRID) [PMID 31586073]; KIF23 (BioGRID) [PMID 31586073]; KIF5B (IntAct) [PMID 28877994]; KIN (IntAct) [PMID 28877994]; KPNA1 (IntAct) [PMID 28877994]; KPNA3 (IntAct) [PMID 28877994]; KPNB1 (IntAct) [PMID 28877994]; KRAS (BioGRID) [PMID 27684187]; LACTB (IntAct) [PMID 28877994]; LAD1 (IntAct) [PMID 28877994]; LARP1 (IntAct) [PMID 28877994]; LARP4B (BioGRID) [PMID 33961781]; LASP1 (IntAct) [PMID 28877994]; LATS1 (BioGRID) [PMID 35941108]; LDHA (IntAct) [PMID 28877994]; LDHB (IntAct) [PMID 28877994]; LGALS8 (IntAct) [PMID 28877994]; LIMA1 (IntAct) [PMID 28877994]; LIMCH1 (IntAct) [PMID 28877994]; LIN28A (IntAct) [PMID 34816099].
SRRM2 interacts with LMNA (IntAct/BioGRID) [PMID 16159877, 25948554, 28877994]; LMNB1 (IntAct/BioGRID) [PMID 28877994, 35271311]; LMO7 (IntAct) [PMID 28877994]; LRPAP1 (IntAct) [PMID 28877994]; LRPPRC (IntAct) [PMID 28877994]; LRRC59 (IntAct) [PMID 28877994]; LRRK2 (IntAct) [PMID 31046837]; LSM11 (IntAct) [PMID 28877994]; LSM12 (IntAct) [PMID 26184334]; LSM14A (IntAct) [PMID 26184334, 28877994]; LSM2 (IntAct) [PMID 26184334]; LUC7L (IntAct/BioGRID) [PMID 26186194, 28514442, 33961781]; LUC7L2 (IntAct/BioGRID) [PMID 28514442]; LUZP1 (IntAct) [PMID 28877994]; LYAR (BioGRID) [PMID 33961781]; LYN (IntAct/BioGRID) [PMID 31980649]; MAGEB2 (IntAct) [PMID 17353931]; MAGOH (IntAct/BioGRID) [PMID 23084401]; MAGOHB (IntAct) [PMID 28502770]; MALSU1 (IntAct) [PMID 28877994]; MAP1B (IntAct/BioGRID) [PMID 26184334, 35831314]; MAP1LC3A (IntAct) [PMID 20562859]; MAP1LC3B (IntAct) [PMID 20562859]; MAP4 (IntAct) [PMID 28877994]; MAP7D2 (IntAct) [PMID 28877994].
SRRM2 interacts with MAPK1 (IntAct) [PMID 28877994]; MAPK14 (IntAct) [PMID 28877994]; MAPRE1 (BioGRID) [PMID 35271311]; MAPT (IntAct) [PMID 26269332]; MARCKS (IntAct) [PMID 28877994]; MARCKSL1 (IntAct) [PMID 28877994]; MAST1 (IntAct/BioGRID) [PMID 32707033]; MATN2 (BioGRID) [PMID 27684187]; MATR3 (IntAct) [PMID 28877994]; MAX (BIND) [PMID 12808131]; MBD3 (BioGRID) [PMID 16159877]; MCM3 (IntAct) [PMID 28877994]; MCM5 (IntAct) [PMID 28877994]; MCM6 (BioGRID) [PMID 16159877]; MCRIP1 (IntAct) [PMID 26184334]; MCRIP2 (IntAct) [PMID 26184334]; MDH1 (IntAct) [PMID 28877994]; MDH2 (IntAct) [PMID 28877994]; MDK (IntAct/BioGRID) [PMID 28514442, 33961781]; MED4 (IntAct) [PMID 28877994]; MEN1 (BioGRID) [PMID 35850772]; MEP1A (BioGRID) [PMID 16159877]; MERTK (HPRD) [PMID 16055720]; MFGE8 (IntAct) [PMID 28877994]; MICALL1 (IntAct) [PMID 28877994].
SRRM2 interacts with MINDY4 (BioGRID) [PMID 29795372]; MINK1 (BioGRID) [PMID 32640226]; MISP (IntAct) [PMID 28877994]; MOCOS (IntAct) [PMID 28877994]; MOV10 (IntAct) [PMID 28877994]; MPRIP (IntAct) [PMID 28877994]; MRPL12 (BioGRID) [PMID 16159877]; MRPS23 (BioGRID) [PMID 16159877]; MRPS6 (BioGRID) [PMID 16159877]; MSI2 (IntAct) [PMID 28877994]; MTA2 (BioGRID) [PMID 16159877]; MTUS1 (IntAct) [PMID 28877994]; MTUS2 (IntAct) [PMID 28877994]; MTX2 (BioGRID) [PMID 32877691]; MVP (IntAct) [PMID 28877994]; MYC (BIND/BioGRID) [PMID 12808131, 29467282, 35013218, 36424410]; MYCN (BioGRID) [PMID 35013218]; MYH9 (IntAct) [PMID 28877994]; MYL12B (IntAct) [PMID 28877994]; MYL6 (IntAct/BioGRID) [PMID 16159877, 28877994]; MYO18A (IntAct) [PMID 28877994]; MYO1B (IntAct) [PMID 28877994]; MYO1D (IntAct) [PMID 28877994]; MYO6 (IntAct/BioGRID) [PMID 28877994, 29467281]; MYOF (IntAct) [PMID 28877994].
SRRM2 interacts with NACA (IntAct) [PMID 28877994]; NAGK (IntAct) [PMID 28877994]; NAP1L1 (IntAct) [PMID 28877994]; NAPA (IntAct) [PMID 28877994]; NAPG (IntAct) [PMID 28877994]; NCBP1 (IntAct) [PMID 28877994]; NCBP3 (IntAct) [PMID 32960270]; NCL (IntAct) [PMID 28877994]; NDE1 (IntAct) [PMID 28877994]; NDN (BioGRID) [PMID 32529326]; NDUFA7 (BioGRID) [PMID 22939629]; NDUFS2 (IntAct) [PMID 28877994]; NECAP1 (IntAct) [PMID 28877994]; NEK4 (IntAct/BioGRID) [PMID 25798074]; NF2 (IntAct/BioGRID) [PMID 26549023, 28514442]; NFKBIL1 (BioGRID) [PMID 33961781]; NFX1 (BioGRID) [PMID 31059266]; NHERF2 (IntAct) [PMID 28877994]; NHLRC2 (BioGRID) [PMID 31594818]; NKAP (IntAct/BioGRID) [PMID 28514442]; NKAPD1 (IntAct/BioGRID) [PMID 26186194, 28514442, 33961781]; NKX2-5 (IntAct/BioGRID) [PMID 35140242]; NLE1 (BioGRID) [PMID 37689310]; NOG (BioGRID) [PMID 33961781]; NONO (BioGRID) [PMID 16159877].
SRRM2 interacts with NPM1 (IntAct) [PMID 28877994]; NR2C2 (BioGRID) [PMID 30463901]; NSF (IntAct) [PMID 28877994]; NTRK1 (BioGRID) [PMID 25921289]; NUAK1 (IntAct/BioGRID) [PMID 25852190, 32707033]; NUAK2 (IntAct/BioGRID) [PMID 32707033]; NUDC (IntAct) [PMID 28877994]; NUFIP2 (IntAct) [PMID 26184334, 28877994]; NUMB (IntAct) [PMID 28877994]; NUP43 (BioGRID) [PMID 37689310]; NUP50 (BioGRID) [PMID 34079125]; NUPR1 (BioGRID) [PMID 32780723]; NWD1 (IntAct) [PMID 28877994]; OAS1 (IntAct) [PMID 28877994]; OAT (IntAct) [PMID 28877994]; OBSL1 (BioGRID) [PMID 24711643]; OCLN (IntAct) [PMID 28877994]; OCRL (IntAct) [PMID 28877994]; ODF2 (IntAct) [PMID 35709258]; OGT (IntAct) [PMID 28877994]; OLA1 (IntAct) [PMID 28877994]; OSBPL10 (IntAct/BioGRID) [PMID 19615732]; OSBPL8 (IntAct) [PMID 28877994]; P4HB (IntAct) [PMID 28877994]; PA2G4 (IntAct) [PMID 28877994].